Organism: Danio rerio
Source: Alliance of Genome Resources disease annotations
Evidence codes: IEA electronic annotation

Associated genes (2):
- scn4aa (sodium channel, voltage-gated, type IV, alpha, a): implicated via orthology, IEA based on SCN4A (Hsa)
- scn4ab (sodium channel, voltage-gated, type IV, alpha, b): implicated via orthology, IEA based on SCN4A (Hsa)

Disease: congenital myopathy 22B
A congenital myopathy that is characterized by in utero onset of severe muscle weakness manifest as fetal akinesia and that has material basis in homozygous or compound heterozygous mutation in the SCN4A gene on chromosome 17q23.
Identifier: DOID:0081355
Synonyms: CMYO22B; CMYP22B; congenital myopathy 22B, severe fetal
Parent terms: is a autosomal recessive disease; is a congenital myopathy
